# nephrolithiasis

Organism: Xenopus tropicalis
Source: Alliance of Genome Resources disease annotations
Evidence codes: IEA electronic annotation

A kidney disease characterized by the formation of stoney concentrations in the kidneys.

Associated genes (21):
- casr (calcium-sensing receptor): implicated via orthology, IEA based on CASR (Hsa)
- cat (catalase, gene 1): implicated via orthology, IEA based on Cat (Dme)
- cat.2 (catalase, gene 2): implicated via orthology, IEA based on Cat (Dme)
- cat.3 (catalase, gene 3): implicated via orthology, IEA based on Cat (Dme)
- csf1r (colony stimulating factor 1 receptor): implicated via orthology, IEA based on Pvr (Dme)
- flt3 (fms related tyrosine kinase 3): implicated via orthology, IEA based on Pvr (Dme)
- flt4 (fms related tyrosine kinase 4): implicated via orthology, IEA based on Pvr (Dme)
- gsr (glutathione reductase): marker via orthology, IEA based on Gsr (Rno)
- kdr (kinase insert domain receptor): implicated via orthology, IEA based on Pvr (Dme)
- kdrl (kinase insert domain receptor like): implicated via orthology, IEA based on Pvr (Dme)
- kit (KIT proto-oncogene receptor tyrosine kinase): implicated via orthology, IEA based on Pvr (Dme)
- LOC100494804 (catalase): implicated via orthology, IEA based on Cat (Dme)
- pdgfra (platelet derived growth factor receptor alpha): implicated via orthology, IEA based on Pvr (Dme)
- pdgfrb (platelet-derived growth factor receptor, beta polypeptide): implicated via orthology, IEA based on Pvr (Dme)
- rgs14 (regulator of G-protein signaling 14): implicated via orthology, IEA based on RGS14 (Hsa)
- slc9a3 (solute carrier family 9 member A3): implicated via orthology, IEA based on Nhe2 (Dme)
- slc9a4 (solute carrier family 9 member A4): implicated via orthology, IEA based on Nhe2 (Dme)
- slc9a5 (solute carrier family 9 member A5): implicated via orthology, IEA based on Nhe2 (Dme)
- tgfb1 (transforming growth factor beta 1): marker via orthology, IEA based on Tgfb1 (Rno)
- wwtr1 (WW domain containing transcription regulator 1): implicated via orthology, IEA based on yki (Dme)
- yap1 (Yes associated protein 1): implicated via orthology, IEA based on yki (Dme)

Further genes annotated to more specific terms (22):
- ambp (alpha-1-microglobulin/bikunin precursor)
- bglap (bone gamma-carboxyglutamate protein)
- ca2 (carbonic anhydrase 2)
- cd44 (CD44 molecule (IN blood group))
- clcn3 (chloride channel, voltage-sensitive 3)
- clcn4 (chloride channel, voltage-sensitive 4)
- clcn5 (chloride channel, voltage-sensitive 5)
- epx (eosinophil peroxidase)
- f2 (coagulation factor II, thrombin)
- fn1 (fibronectin 1)
- LOC100485927 (toll-like receptor 2 type-2)
- LOC116408818 (parathyroid hormone 4-like)
- mgp (matrix Gla protein)
- mpo (myeloperoxidase)
- nherf1 (NHERF family PDZ scaffold protein 1)
- nherf2 (NHERF family PDZ scaffold protein 2)
- nherf4 (NHERF family PDZ scaffold protein 4)
- ocrl (oculocerebrorenal syndrome of Lowe)
- pdzk1 (PDZ domain containing 1)
- slc26a1 (solute carrier family 26 (anion exchanger), member 1)
- tlr2 (toll like receptor 2)
- znf365 (zinc finger protein 365)

Identifier: DOID:585
Synonyms: calcium oxalate urolithiasis; calculus of kidney and ureter; stone - kidney/ureter; UAN
Parent terms: is a urolithiasis; is a kidney disease
Child terms with annotated genes: Dent disease (4); calcium oxalate nephrolithiasis (17); uric acid nephrolithiasis (3)
